neutrophilic myelocyte
Danio rerio, Alliance of Genome Resources curated wild-type expression

A neutrophil precursor in the granulocytic series, being a cell intermediate in development between a promyelocyte and a metamyelocyte; in this stage, differentiation of cytoplasmic granules has begun.

Identifier: ZFA:0009266
Synonyms: neutrophilic myelocytes
Parent terms: is a immature neutrophil
Aspect: zebrafish anatomy

Genes expressed here (1):
- cebp1 (CCAAT/enhancer binding protein (C/EBP) 1): (Hatching:Long-pec, RNA in situ) PMID:34588613
